Organism: Danio rerio
Source: Alliance of Genome Resources disease annotations
Evidence codes: IEA electronic annotation

Associated genes (1):
- dclk2b (doublecortin like kinase 2b): implicated via orthology, IEA based on DCX (Hsa)

Disease: X-linked lissencephaly 1
A lissencephaly characterized by classic lissencephaly and intellectual disability in males that has material basis in mutation in DCX on chromosome Xq23.
Identifier: DOID:0112239
Synonyms: DCX-RELATED DISORDER; lissencephalies type 1; lissencephaly 1; lissencephaly type 1; lissencephaly type 1 due to doublecortin gene mutation; LISX1
Parent terms: is a lissencephaly; is a X-linked monogenic disease
